Organism: Mus musculus
Source: MSigDB 2026.2.Mm, Mammalian Phenotype Ontology

Members (24):
- Atp5if1 (ATP synthase inhibitory factor subunit 1)
- Dcc (DCC netrin 1 receptor)
- Esr2 (estrogen receptor 2 (beta))
- Gatm (glycine amidinotransferase (L-arginine:glycine amidinotransferase))
- Hprt1 (hypoxanthine phosphoribosyltransferase 1)
- Lepr (leptin receptor)
- Mad2l2 (MAD2 mitotic arrest deficient-like 2)
- Map3k8 (mitogen-activated protein kinase kinase kinase 8)
- Mir139 (microRNA 139)
- Muc13 (mucin 13, epithelial transmembrane)
- Muc2 (mucin 2)
- Ndst4 (N-deacetylase/N-sulfotransferase (heparin glucosaminyl) 4)
- Nrip1 (nuclear receptor interacting protein 1)
- Pls1 (plastin 1 (I-isoform))
- Prap1 (proline-rich acidic protein 1)
- Rasa1 (RAS p21 protein activator 1)
- Rnf186 (ring finger protein 186)
- Sting1 (stimulator of interferon response cGAMP interactor 1)
- Terc (telomerase RNA component)
- Tgfb2 (transforming growth factor, beta 2)
- Tgfb3 (transforming growth factor, beta 3)
- Tmem258 (transmembrane protein 258)
- Tnfaip8 (tumor necrosis factor, alpha-induced protein 8)
- Trp53 (transformation related protein 53)

Set: MP_ABNORMAL_INTESTINE_APOPTOSIS
change in the timing or the number of intestinal cells undergoing programmed cell death
Exact source: MP:0020444
